# developmental and epileptic encephalopathy 106

Organism: Rattus norvegicus
Source: Alliance of Genome Resources disease annotations
Evidence codes: IEA electronic annotation

A developmental and epileptic encephalopathy characterized by onset of various types of frequent seizures within the first year of life and profound global developmental delay with limited ability to move and absent speech that has material basis in homozygous mutation in the UFSP2 gene on chromosome 4q35.

Associated genes (1):
- Ufsp2 (UFM1-specific peptidase 2): implicated via orthology, IEA based on UFSP2 (Hsa)

Identifier: DOID:0070392
Synonyms: DEE106; early infantile epileptic encephalopathy 106
Parent terms: is a autosomal recessive disease; is a developmental and epileptic encephalopathy
